Organism: Homo sapiens
Source: Harmonizome dataset NURSA Protein Complexes
Set type: protein complex
Association: protein-protein complex associations by identification of protein in complex recovered using IP-MS
Measurement: protein complex by immuno-precipitation followed by mass spectrometry

Genes (96):
ACTBL2 ACTG1 ACTG2 ALDOA ANKRD30B ARFGAP2 ARMC7 ATP2B2 BAZ1B BMPER C4B CCT2 CCT7 CCT8 CEP290 CFAP46 CIT CKAP5 CLASP1 CLASP2 CNOT1 CNOT2 CNOT7 DCD DDIT4
DDX3X DNAH1 EEF1A1 EEF1A2 EEF1D EEF1G EEF2K EHBP1L1 EIF4A1 EIF4G1 ENO1 GAPDH GPI GSDME GTPBP10 HDLBP HELLS HNRNPA1 HNRNPD HNRNPK HNRNPU HSP90AA1 HSP90AB1 HSPA1B HSPA2
HSPA5 HSPA6 HSPA8 HSPB1 IQGAP1 KIF11 KNL1 LDHB LMTK3 MAPK6 MYH10 NPL NSD1 NUCLEOLIN PCBP1 PCBP2 PCMT1 PDCD6IP PEBP1 PFN1 PHKA2 PHKB PKM PPIA PRDX1
PUM1 RAB33B RTKN2 RUVBL2 SARNP SEPTIN5 SLFN12 SOD1 SYCE1 THSD1 TKT TPI1 TRPM2 TUBA1C TUBA3E TUBB TUBB2A TUBB3 TUBB4B TUBB6 VIM

Gene set: BL6476 (EEF2K)
